# forebrain morphogenesis

Organism: Danio rerio
Source: FishEnrichr library Phenotype GeneRIF Predicted zscore
Set type: genes predicted for the term from their co-expression with genes already linked to it

Genes (70):
abrab, adora2aa, aicda, amh, avpr1ab, cc2d2a, cdx1b, clcn2b, crb3a, crispld2, cxcr2, cyp17a1, cyp19a1a, cyp21a2, dnaaf11, draxina, egfra, emx3, fgf1a, fgf23, fgf5, fosab, fosl2, gadd45ba, galr2b,
gcgrb, gdnfa, ghsra, hcrt, hsp70.3, hsp90aa1.2, ifng1r, jdp2b, kcnip3b, kif7, ldb2a, msc, mtf1, mul2, musk, myod1, ndr2, neurog3, nkx2-5, npas4l, nphs1, nr4a3, nr5a1a, opn4xb, p2rx3a,
pax3a, pax3b, pcdh15a, pth1b, reep6, rxfp1, scube1, sim1a, smad7, smad9, sox17, spred2b, spry4, tafazzin, tbx15, tcf21, tfpi2, tgfb1a, tnni1a, vegfd
